folate transmembrane transport (GO:0098838)
Mus musculus, miEAA, GO Annotations indirect mature

microRNAs (1):
- mmu-let-7b-5p
